GO term: amidase activity
Species: Gallus gallus
Database: Gene Ontology annotations
Description: Catalysis of the reaction: a monocarboxylic acid amide + H2O = a monocarboxylate + NH4+.
Identifier: GO:0004040
Synonyms: acetamidase activity
Parent terms: is a hydrolase activity, acting on carbon-nitrogen (but not peptide) bonds, in linear amides
Child terms with annotated genes: asparaginase activity (2)
Aspect: molecular function
Evidence codes: IBA biological aspect of ancestor; IDA direct assay

Genes annotated directly (3):
- LOC429098 (fatty-acid amide hydrolase 1-like): enables, IBA
- VDHAP (fatty acid amide hydrolase): enables, IDA (has input acetamide; has input propionamide; has input acrylamide) PMID:7840608; IBA
- FAAH (fatty acid amide hydrolase): enables, IBA

Further genes annotated to more specific terms (2):
ASPG, ASRGL1
